Organism: Homo sapiens
Source: ChEA3 tissue library, upper GI
Content: genes co-expressed with the factor in samples of this tissue

Co-expressed genes (300):
RP11-1036F1.1, ENO1P2, NPM1P4, RP1-232L22__A.1, SPDYE7P, SERPINB6, NF1P8, COLEC10, EXTL1, RPL5P25, CDC34, RP11-157L10.1, AGER, AC002543.2, ATG4A, PFN3, ETV2, POLR3B, CATSPERT, EPB42, TMCC2, KEL, RP11-448G4.2, LMBR1, NDEL1,
GYPA, CR1L, CDC25A, OSBP2, XPO7, HADHAP1, RHAG, CT62, RP11-758I14.3, UCP3, ARG1, ATP13A5, TRIM60P16, PPIAP31, TMX3, TRMT112P6, PRDM13, KRT90P, TRIM58, RP11-1084J3.1, KRTAP5-7, CFAP300, PAICSP4, NF1P9, YPEL4,
NRBF2P3, SERPINI1, SPDYE22P, RP5-1056L3.3, HMBS, BAG2, CHST11, SPMIP3, NCOA4, TMPRSS9, RP11-453D16.2, TSPAN10, PON1, C11orf21, C17orf67, EEF1DP4, RP11-55K22.2, ACSM4, ARL4A, RPL23AP77, PPP1R12A, ALAS2, CICP11, MPP1, PLRG1,
TOR2A, TENT5C, HGF, AHSP, RP11-767N6.2, C22orf46P, GMPR, NANOGNBP3, KLF1, PPCDC, RP11-32P22.1, PRAMEF17, KCNQ3, CYP4X1, ESR2, NTAN1P3, AC021106.1, BPIFC, SSNA1, RP11-465I4.3, LPIN2, ZFP69B, CACTIN, NPIPA2, TMLHE,
HBM, GAPDHP76, HBQ1, HAL, HEMGN, PLEK2, RGPD3, ABCC2, DMRT2, EXT1, NXT1, GOLGA1, FAM89B, C2orf15, PURG, RAB2B, HBBP1, CTD-2061E19.1, RP13-492C18.2, AL358852.1, NT5C3B, TRMO, TTLL7, ZNF816-ZNF321P, FECH,
AL513412.1, NOD1, GLRX5, TRMT6, FABP7, CCNT1, GNGT2, TSPAN32, RP11-677N16.1, RP11-520B13.8, RP11-42D20.1, DOP1A, AMY1A, METTL9, MACROH2A2, TRIM27, PHOSPHO1, UBE2F, UBE2G1, SNX18P8, SLC4A1, SLC25A39, KRT40, USP9YP4, MTCO2P11,
USP24, TBCD, LY6G6D, LHX9, PQBP1, RP11-809N8.5, COL8A2, DCTN1, NEIL2, KDM7A, OGT, HEBP2, NPRL2, MAP1LC3B, BORCS6, DCUN1D1, SLC25A37, HNRNPRP1, FAM217A, MYH16, MED16, RP11-341D18.2, WBP4, MGARP, ANK1,
NPM1P2, MRPS35, RHOA, SPTA1, ATP2B3, PIM1, MACO1, RPL21P122, RP11-108B14.4, GNPDA2, SELENBP1, RPL7P37, LDAF1, RNF11, BPGM, C17orf107, C9orf78, AIFM2, RUNDC3A, TAAR3P, PRKG1, CC2D2A, KDM5B, GAPDHP74, PSMF1,
LYL1, RPL10P5, ALOX12P2, RP1-95L4.4, TRPV2, RP11-111K18.1, BCL2L1, ARHGAP23, RIOK3, ZNF776, ROBO4, TRPC4AP, BRIP1, SSX2B, EIF3M, PLAT, H2BC11, RP11-115N12.1, RP11-1396O13.1, RP11-713C19.2, TMEM26, KCNJ10, PLIN5, RP11-175P13.3, SLC7A9,
RPL5P31, SP6, CTD-2319I12.10, ESYT3, IL18RAP, RP11-359H18.2, DOCK4, USP32, EXTL2, EIF5, INPP5K, COX7CP1, ARHGAP42P5, WIZ, DMTN, ZBED6, SPRED3, ANKRD55, RPL29P24, SIGLEC8, KIFC3, RNF187, MSMO1, SYP, BLVRB,
ZNF511, TRIM60P18, RP11-216N21.2, LRRC20, ZBTB2, KDELR2, HMGCLL1, AC004987.9, GCM1, CTC-308K20.4, RP11-195F19.5, COG2, RP11-637O19.3, MRPL49, RP11-302B13.1, STH, MTERF1, OAZ1, DNAJA2, AP000350.10, LOXL4, GGNBP1, MOB1B, SFMBT1, ZSCAN12,
EPHX2, RP11-428L21.2, CPEB4, RP11-162G10.1, AC009413.2, MTMR4, LONRF1, GOLIM4, SPAG11B, ARL9, NTAN1, GYPC, RWDD4, ARL13B, RIGI, ENTPD4, RPS7P6, PTPN21, AAGAB, SECISBP2, R3HDM4, AC104304.4, AMY1B, AC002400.1, DYRK3

Transcription factor: ZBTB11 (zinc finger and BTB domain containing 11)
